Organism: Danio rerio
Source: Gene Ontology annotations
Aspect: molecular function
Evidence codes: IBA biological aspect of ancestor; IEA electronic annotation

Genes annotated directly (3):
- dkk1a (dickkopf WNT signaling pathway inhibitor 1a): enables, IBA
- lrpap1 (low density lipoprotein receptor-related protein associated protein 1): enables, IEA
- wfikkn1 (WAP, follistatin/kazal, immunoglobulin, kunitz and netrin domain containing 1): enables, IBA

GO term: receptor antagonist activity
The activity of a gene product that interacts with a receptor to decrease the ability of the receptor agonist to bind and activate the receptor.
Identifier: GO:0048019
Parent terms: is a signaling receptor inhibitor activity
